Organism: Caenorhabditis elegans
Source: WormEnrichr library Anatomic Associations WormBase 2018
Set type: genes associated with an anatomical structure

Genes (13):
nhx-5, skn-1, tba-1, nhr-91, hda-1, pkc-1, nhr-66, kin-29, nhr-50, nep-21, vab-2, let-765, nhr-84

Gene set: anterior ganglion(WBbt:0005375)
